Organism: Homo sapiens
Source: miEAA, NPInter mature

microRNAs (22):
hsa-miR-346 hsa-miR-542-3p hsa-miR-374b-3p hsa-miR-501-3p hsa-miR-582-3p hsa-miR-487a-3p hsa-miR-655-3p hsa-miR-340-5p hsa-miR-381-3p hsa-miR-374a-3p hsa-miR-300 hsa-miR-3167 hsa-miR-155-3p hsa-miR-186-3p hsa-miR-377-3p hsa-miR-502-5p hsa-miR-369-3p hsa-miR-876-5p hsa-miR-374c-5p hsa-miR-376b-3p hsa-miR-376a-3p hsa-miR-154-3p

microRNA set: LINC00689
